ZNF570 human tf ARCHS4 coexpression
Homo sapiens, Enrichr library ARCHS4 TFs Coexp

Set type: genes whose expression correlates most with the named gene across public RNA-seq samples
Resource: http://amp.pharm.mssm.edu/archs4

Genes (299):
AC002429.5, AC007040.11, AC016712.1, AC073065.3, AC110926.4, AC156455.2, ACOXL, ADAM29, AKAP9, AL365202.1, ALG14, AMD1P4, AP003068.18, AP006285.1, AP006285.2, AP1S3, AP4S1, AP5S1, ARL17B, ASB18, ATG4C, ATP1A4, ATP6V0E1P1, BBIP1, BNIP3P28,
BTBD7, C1orf167, C2orf81, C2orf92, C4orf36, CA5A, CACUL1, CATIP, CATSPERB, CATSPERG, CCDC149, CCDC200, CCDC30, CCNB3P1, CCR4, CEACAM22P, CEP112, CEP15, CFAP74, CFAP97D1, CH17-472G23.2, CIBAR1P2, CLEC20A, CLVS1, CMB9-22P13.1,
CNR2, CRB1, CRPPA, CTC-281F24.3, CTD-2521M24.4, CTD-2554C21.2, CYP4F8, DAAM1, DENND2A, DMAC2L, DNAJC24, DPYSL2, DTNA, DTWD1, EFCAB11, EFCAB3, EFCAB5, EFCAB6, EML6, ERCC4, ETNK1, F2RL3, FAAP24, FAM153CP, FAM221A,
FBXL20, FBXO48, FCF1P7, FOXL2NB, FUT9, GALR1, GAPVD1, GEMIN6, GFRAL, GIPR, GLB1L3, GLI3, GPLD1, GRM6, GRM7, GSG1, GTF2IP11, GTF2IP7, GUSBP2, GUSBP3, GYG2P1, HCAR1, HLA-L, HRH4, IAH1,
INGX, IZUMO2, JAKMIP2, KB-1980E6.2, KCNA7, KCNG4, KCNV1, KCTD19, KIF6, KIR3DX1, LA16C-431H6.6, LGSN, LINC02210, LINC03042, LRRC49, LRRC57, LYPD5, LYRM7, MAP1B, MAP3K13, MAS1, MDS2, MGAT4C, MIXL1, MKRN9P,
MOGAT3, MORN3, MPLKIP, MRLN, MRPL42, MRPL48, MRPS17P1, MTHFD2P1, MTND4P30, MTND5P2, MYCBPAP, MYO15A, MYO3B, MYT1L, NDST3, NDUFA8P1, NOCT, NPFFR1, NTRK3, NUGGC, OLA1P3, OPRM1, OR7D2, OTUD6A, PAAF1,
PAPOLG, PCBD2, PCDHA10, PCDHA9, PCDHB1, PCDHGA8, PCDHGB9P, PDCD6IPP2, PDE11A, PDE4C, PDZD7, PGBD4, PIGP, PKD1L2, PPP2R1B, PRSS27, RANBP17, RANP4, RDH13, RGS9, RILPL1, RNFT2, RO60, RP1-274L7.4, RP11-111M22.2,
RP11-15G8.1, RP11-169L17.3, RP11-213G2.5, RP11-229P13.2, RP11-270M14.1, RP11-286N22.8, RP11-294O2.1, RP11-2I17.1, RP11-307A17.2, RP11-342F17.1, RP11-386I23.1, RP11-460G11.2, RP11-484L7.1, RP11-484L7.2, RP11-515E23.1, RP11-551L14.4, RP11-586D19.1, RP11-648O15.1, RP11-722G7.1, RP11-74M13.4, RP11-77H9.1, RP11-820K3.3, RP13-93L13.2, RP5-1000K24.2, RP5-994D16.12,
RPGRIP1L, RPL29P25, RPP14, RPS8P6, RSKR, RXYLT1, SH2D3A, SHOX, SLC14A2, SLC25A45, SLC30A2, SLC30A4, SLC52A1, SLC9A4, SLITRK2, SLX4IP, SNTG1, SNX27, SPATA1, SPATA17, SPATA4, SPATA6L, SRARP, STPG1, STRN3,
SUZ12P1, SVBP, TBC1D24, TERB1, TFAP4, THAP5, TIMM23B, TLCD2, TM2D1, TMEM105, TMEM116, TMEM170A, TMEM213, TMPRSS11BNL, TOGARAM2, TPTE2P2, TRAPPC2, TRIM73, TRMT9B, TSLIG3C, TSPYL1, UGGT2, USHBP1, USP3, USP49,
VN1R81P, WDR17, XKR5, XKR9, XPNPEP3, YWHAQP5, ZBTB25, ZBTB8A, ZBTB8B, ZDHHC15, ZMYM5, ZNF16, ZNF169, ZNF234, ZNF26, ZNF268, ZNF286A, ZNF286B, ZNF333, ZNF345, ZNF347, ZNF382, ZNF396, ZNF426, ZNF43,
ZNF431, ZNF506, ZNF527, ZNF562, ZNF568, ZNF583, ZNF599, ZNF620, ZNF625, ZNF626, ZNF654, ZNF658, ZNF665, ZNF667, ZNF674, ZNF713, ZNF716, ZNF793, ZNF829, ZNF835, ZNF891, ZNF90P3, ZNF969P, ZNF99
